GO term: deoxyribonucleoside monophosphate biosynthetic process
Species: Danio rerio
Database: Gene Ontology annotations
Description: The chemical reactions and pathways resulting in the formation of a deoxyribonucleoside monophosphate, a compound consisting of a nucleobase linked to a deoxyribose sugar esterified with phosphate on the sugar.
Identifier: GO:0009157
Synonyms: deoxyribonucleoside monophosphate anabolism; deoxyribonucleoside monophosphate biosynthesis; deoxyribonucleoside monophosphate formation; deoxyribonucleoside monophosphate synthesis
Parent terms: is a nucleoside monophosphate biosynthetic process
Child terms with annotated genes: purine deoxyribonucleoside monophosphate biosynthetic process (3)
Aspect: biological process
Evidence codes: IEA electronic annotation

Genes annotated directly (3):
- dck (deoxycytidine kinase): involved in, IEA
- tk2 (thymidine kinase 2): involved in, IEA
- dguok (deoxyguanosine kinase): involved in, IEA
